Organism: Mus musculus
Source: Rat Genome Database disease ontology annotations (part 1 of 2)
Further genes annotated only to more specific terms: 6898
Evidence codes: EXP inferred from experiment; IDA direct assay; IEP expression pattern; IMP mutant phenotype; ISO sequence orthology

Genes annotated directly (593):
- 4930550C14Rik: ISO from ClinVar PMID:10817650
- Abca8b: ISO from CTD PMID:35191604
- Abcb1a: ISO PMID:19752884; ISO from CTD PMID:22311042
- Abcb1b: EXP from CTD PMID:14633655
- Abcc1 (ATP-binding cassette, sub-family C member 1): ISO from CTD PMID:25078270
- Abcg2: ISO from CTD PMID:10930538
- Abl1: ISO from CTD PMID:20234815
- Acacb: ISO from CTD PMID:35191604
- Ache: ISO from CTD PMID:23063927
- Acta2: ISO from CTD PMID:25330770
- Acvr1 (activin A receptor, type 1): ISO from CTD PMID:23180569
- Adam10: ISO from CTD PMID:16583263
- Adam33: ISO from CTD PMID:30226539
- Adamts1: ISO from CTD PMID:23289900
- Adar: ISO from CTD PMID:28188287
- Adrb2: ISO from GAD PMID:15118671
- Afp: ISO from CTD PMID:18497072
- Ager: ISO PMID:18058469; ISO PMID:24619131
- Agr2: ISO from CTD PMID:20531310
- Ahr (aryl-hydrocarbon receptor): ISO from CTD PMID:21515334
- Akap12: ISO from CTD PMID:16298037
- Akt1: ISO PMID:17892507; ISO PMID:18955974; ISO from CTD PMID:20228224 | susceptibility, ISO PMID:17611497
- Akt2: ISO PMID:16847462; ISO from CTD PMID:19075277
- Alk: ISO from CTD PMID:29915430
- Alkbh8: ISO from CTD PMID:27811057
- Ang: ISO PMID:9539780 | disease progression, ISO PMID:15776477; ISO PMID:9748135
- Angptl4: ISO from CTD PMID:21489049
- Ankrd34a: ISO from CTD PMID:29915430
- Anxa1: disease progression, ISO PMID:20353277
- Apc2 (APC regulator of WNT signaling pathway 2): ISO from CTD PMID:18507500
- Aprt: ISO from CTD PMID:17659439
- Ar: ISO from CTD PMID:21633166
- Araf: ISO from CTD PMID:12432273
- Areg: ISO from CTD PMID:11237771
- Arf1: ISO from CTD PMID:27517156
- Arhgdia: ISO from CTD PMID:20562527
- Arid1a: ISO from CTD PMID:31932695
- Arrdc3: ISO from CTD PMID:25038754
- Artn: ISO from CTD PMID:20305694
- Atg10: ISO from CTD PMID:29915430
- Atm: ISO from CTD; ISO from ClinVar PMID:10817650
- Atp6ap1l: ISO from CTD PMID:29915430
- Atp7b: ISO from CTD PMID:11802810
- Aurka: ISO from CTD PMID:18497064
- B4gat1: ISO from CTD PMID:29915430
- Bag1: ISO from CTD PMID:19066611
- Bap1: ISO from CTD PMID:25231345
- Bard1: ISO from CTD; ISO from ClinVar PMID:25741868
- Bax: ISO from CTD PMID:22572619
- Bcar3: ISO from CTD PMID:19075277
- Bche: ISO from CTD PMID:23063927
- Bcl2: ISO from CTD PMID:12517783; ISO PMID:18427947 | disease progression, ISO PMID:17908970; ISO PMID:18430249
- Bcl2a1b: ISO from CTD PMID:16298037
- Bcl2l1: ISO PMID:17675586
- Bgn: ISO from CTD PMID:35234341
- Birc2: ISO from CTD PMID:25330770
- Birc5: ISO from CTD PMID:16322251 | disease progression, ISO PMID:17086357; ISO PMID:17240580; ISO PMID:18227733; 1 more
- Bmp2: ISO from CTD PMID:16298037
- Bmp4: ISO from CTD PMID:23180569
- Bmpr2: ISO from CTD PMID:23180569
- Braf: ISO from ClinVar PMID:12068308
- Brca1: ISO from ClinVar PMID:10090881; ISO from ClinVar PMID:10340909; ISO from CTD PMID:10788334; 10 more
- Brca2: ISO from ClinVar PMID:10323242; ISO from ClinVar PMID:11139248; ISO from CTD PMID:20135344; 4 more | susceptibility, ISO PMID:8524414
- Brf1: ISO from CTD PMID:32198086
- Brip1: ISO from CTD; ISO from ClinVar PMID:11301010; ISO from ClinVar PMID:15285897; 2 more
- Btnl1: ISO from CTD PMID:29915430
- C1qbp: ISO from CTD PMID:21466612
- Cadm1: ISO from CTD PMID:17260099
- Casp6 (caspase 6): ISO PMID:10574243; ISO PMID:15210759
- Casp7: ISO from CTD PMID:16583263
- Casp8: ISO from CTD PMID:15601643
- Cat: ISO from CTD PMID:25322848
- Cav1: ISO from CTD PMID:19234134
- Ccl20: ISO from CTD PMID:16298037
- Ccl5 (C-C motif chemokine ligand 5): IDA PMID:18708360
- Ccnd1: ISO from CTD PMID:12839951 | disease progression, ISO PMID:15647071 | susceptibility, ISO PMID:18194538
- Ccnd2: ISO PMID:11289162; ISO PMID:17549626
- Ccnd3: ISO PMID:19142864
- Ccne1 (cyclin E1): ISO from CTD PMID:19385967
- Ccnh: ISO from CTD PMID:30705370
- Cct5: ISO from CTD PMID:17659439
- Cd109: ISO from CTD PMID:18507500
- Cd40: ISO from CTD PMID:17043144
- Cd44 (CD44 antigen): ISO PMID:18091389
- Cd74: ISO from CTD PMID:19602265
- Cda (cytidine deaminase): ISO from CTD PMID:10811482
- Cdh1: ISO from CTD PMID:17520682; ISO PMID:18210882; ISO PMID:18225549
- Cdh2: ISO from CTD PMID:27811057
- Cdh5: ISO from CTD PMID:18507500
- Cdkn1a: ISO PMID:18174243 | disease progression, ISO PMID:16537179
- Cdkn1b (cyclin dependent kinase inhibitor 1B): ISO from CTD PMID:17092400
- Cdkn2a: ISO from CTD PMID:20948315; ISO PMID:8686738 | susceptibility, ISO PMID:15879498; ISO PMID:23712779
- Cenpf: ISO from CTD PMID:17659439
- Cfl1: ISO from CTD PMID:20562527
- Cftr: ISO from ClinVar PMID:10925568
- Chek1: ISO from CTD PMID:25688741
- Chek2: ISO from ClinVar PMID:10617473; ISO from CTD PMID:11967536; ISO PMID:11967536
- Cldn1: ISO from CTD PMID:19579870
- Cldn4: ISO from CTD PMID:19142967
- Clic1: ISO from CTD PMID:20562527
- Clu: severity, ISO PMID:17203891 | treatment, ISO PMID:22613415
- Cmc2: ISO from CTD PMID:17659439
- Cnr2 (cannabinoid receptor 2): ISO from CTD PMID:16818634
- Col7a1: ISO from CTD PMID:18507500
- Comt: ISO from CTD PMID:15455371
- Cotl1: ISO from CTD PMID:20562527
- Cpt1a: ISO from CTD PMID:25151356
- Crhr1: ISO from CTD PMID:29915430
- Crkl: ISO PMID:16391854
- Csf1 (colony stimulating factor 1 (macrophage)): IMP PMID:16618760; ISO from CTD PMID:16618760
- Csf1r: ISO from CTD PMID:16618760
- Csf2: ISO from CTD PMID:11325840
- Csf3: ISO from CTD PMID:12926135
- Cst6: ISO from CTD PMID:17043665
- Ctnna1: ISO PMID:11431364; ISO PMID:17223851
- Ctnnb1: ISO from CTD PMID:12165863; ISO PMID:17223851 | disease progression, ISO PMID:16707478
- Ctu1: ISO from CTD PMID:27811057
- Ctu2: ISO from CTD PMID:27811057
- Cul5: ISO from CTD PMID:20949323
- Cxcl12: ISO from CTD PMID:18521742
- Cxcl15: ISO from CTD PMID:16298037
- Cxcl2: ISO from CTD PMID:16298037
- Cxcl9: ISO from CTD PMID:18925433
- Cxcr4 (C-X-C motif chemokine receptor 4): ISO from CTD PMID:25753200
- Cyp17a1: ISO from CTD PMID:19913079
- Cyp19a1: ISO from CTD PMID:11850205
- Cyp1a1: ISO from CTD PMID:16792888
- Cyp1b1: ISO from CTD PMID:16298037
- Cyp24a1: ISO from CTD PMID:16280049
- Cyp2d22: ISO from CTD PMID:19597703
- Dap3: ISO from CTD PMID:21466612
- Ddit3: ISO from CTD PMID:14604972
- Dek: ISO from CTD PMID:27811057
- Depp1: ISO from CTD PMID:16298037
- Des: ISO from CTD PMID:25330770
- Dhfr: ISO from CTD PMID:21501481
- Dicer1: ISO from ClinVar PMID:25741868
- Dio3: ISO from CTD PMID:25330770
- Dkk1 (dickkopf WNT signaling pathway inhibitor 1): ISO from CTD PMID:18283316
- Dll1: ISO from CTD PMID:21036696
- Dll4: ISO from CTD PMID:21036696
- Dnmt1: ISO from CTD PMID:22520950
- Dnmt3a: ISO from CTD PMID:22520950
- Dnmt3b: ISO from CTD PMID:18221536
- Dpyd: ISO from CTD PMID:19020767
- Dsc3: ISO from CTD PMID:16799634
- Dtx3: ISO from CTD PMID:25151356
- Dync2h1: ISO from CTD PMID:25330770
- E2f1: ISO from CTD PMID:14672398
- Ednrb: ISO from CTD PMID:16244791
- Eef1b2 (eukaryotic translation elongation factor 1 beta 2): ISO from CTD PMID:20562527
- Eef2: ISO from CTD PMID:20562527
- Efemp1: ISO from CTD PMID:19115204
- Efna1: ISO from CTD PMID:20154726
- Egf: ISO from CTD PMID:16175315
- Egfr: ISO from CTD PMID:16950593 | disease progression, IEP PMID:21107114
- Eif2s2: ISO from CTD PMID:25151356
- Eif6: ISO from CTD PMID:25151356
- Elk3 (ETS transcription factor ELK3): ISO from CTD PMID:16583263
- Elp1: ISO from CTD PMID:27811057
- Elp3: ISO from CTD PMID:27811057
- Emsy: ISO from CTD PMID:19636701
- Eng: treatment, IMP PMID:21431419
- Eno1: ISO from CTD PMID:19655245
- Ep300: ISO from CTD PMID:26229107
- Epb41l3: ISO from CTD PMID:17260099
- Ephb4: ISO from CTD PMID:23063927
- Epor (erythropoietin receptor): ISO from CTD PMID:19706814
- Erbb2: ISO from CTD PMID:10897039; ISO PMID:17119686; ISO PMID:18245541; 2 more | disease progression, ISO PMID:18269779 | treatment, ISO PMID:16609042
- Erbb3: ISO PMID:17465220; ISO from CTD PMID:21638049 | disease progression, ISO PMID:18182100
- Erbb4: ISO PMID:17465220 | disease progression, ISO PMID:18182100 | susceptibility, ISO PMID:18094435
- Ercc2: disease progression, ISO PMID:19307510
- Esr1: ISO from CTD PMID:17417639; ISO PMID:19028706; ISO from ClinVar PMID:24185510
- Esr2: ISO from CTD PMID:17132221 | disease progression, ISO PMID:18234277 | treatment, ISO PMID:24047421
- Esrra: ISO from CTD PMID:20961995
- Ets2: ISO from CTD PMID:16298037
- Etv4: ISO from CTD PMID:21679465
- Evl: ISO from CTD PMID:18507500
- Exo1: ISO from CTD PMID:25751625
- Ezh2: ISO from CTD PMID:21903722
- F3: ISO from CTD PMID:15562024
- Fabp7: ISO from CTD PMID:22322885
- Fasl: ISO PMID:10640988 | susceptibility, ISO PMID:17183065
- Fasn: ISO from CTD PMID:17089011
- Fbl: ISO from CTD PMID:21466612
- Fbxw7: ISO from CTD PMID:17588203
- Fgd5: ISO from CTD PMID:25151356
- Fgf10: ISO from CTD PMID:18438407
- Fgf3: ISO from CTD PMID:21936542
- Fgf4 (fibroblast growth factor 4): ISO from CTD PMID:21936542
- Fgfr1: ISO from CTD PMID:20179196
- Fgfr2 (fibroblast growth factor receptor 2): ISO from CTD PMID:17529967
- Fhit: ISO PMID:10930803 | severity, ISO PMID:17164758
- Fhl2: ISO from CTD PMID:17682292
- Fkbpl (FK506 binding protein-like): ISO from CTD PMID:20103631
- Flacc1: ISO from CTD PMID:29915430
- Flna (filamin, alpha): ISO from CTD PMID:26437033
- Flt1: ISO PMID:11857378; ISO from CTD PMID:23146280 | severity, ISO PMID:12910290
- Fn1: ISO from CTD PMID:24014025
- Fos: ISO from CTD PMID:16298037
- Fosl1: ISO PMID:17254320
- Foxa1: ISO from CTD PMID:23001124
- Foxc1: disease progression, ISO PMID:20056007; ISO PMID:20338046
- Foxm1: ISO from CTD PMID:20208560
- Foxp3 (forkhead box P3): ISO from CTD PMID:17570480
- Foxq1: ISO from CTD PMID:27129776
- Fst (follistatin): ISO from CTD PMID:16298037
- Fto (FTO alpha-ketoglutarate dependent dioxygenase): ISO from CTD PMID:23535733
- Galnt12: ISO from ClinVar PMID:25741868
- Galnt16: ISO from CTD PMID:29915430
- Gdf10: ISO from CTD PMID:23180569
- Gen1: ISO from ClinVar PMID:25741868
- Gja1: ISO from CTD PMID:29180066
- Gnai2: ISO from CTD PMID:18925433
- Gper1: ISO from CTD PMID:24440569
- Gpi1: ISO from CTD PMID:17659439
- Gpnmb: ISO from CTD PMID:18507500
- Gpx1: ISO from CTD PMID:12810669
- Gpx2: ISO from CTD PMID:18056462
- Gpx4: ISO from CTD PMID:17634480
- Grb7: ISO from CTD PMID:17426702
- Grik2: ISO from CTD PMID:30705370
- Gsk3b: ISO from CTD PMID:35639300
- Gstm1 (glutathione S-transferase, mu 1): disease progression, ISO PMID:18080216 | susceptibility, ISO PMID:17624589
- Gstp1: ISO from CTD PMID:25322848
- Gucy1a2: ISO from CTD PMID:18507500
- Gzmb (granzyme B): ISO from CTD PMID:19446661
- H19: ISO from CTD PMID:28544374
- H1f2: ISO from CTD PMID:17659439
- H2ax: ISO from CTD PMID:18925433
- H2bc12: ISO from CTD PMID:17659439
- H2bc4: ISO from CTD PMID:17659439
- H6pd: ISO from CTD PMID:29295867
- Hadhb: ISO from CTD PMID:21466612
- Hapln4: ISO from CTD PMID:29915430
- Hes1: ISO from CTD PMID:20197467
- Hey1: ISO from CTD PMID:21036696
- Hey2: ISO from CTD PMID:21036696
- Heyl: ISO from CTD PMID:21036696
- Hhex: ISO from CTD PMID:16854221
- Hic1: ISO from CTD PMID:20154726
- Hif1a: ISO PMID:19064988; ISO from CTD PMID:24349381 | disease progression, ISO PMID:17245699
- Hmmr: ISO from CTD PMID:17922014
- Hmox1: ISO from CTD PMID:16298037
- Hnrnpk: ISO from CTD PMID:21466612
- Hnrnpl: ISO from CTD PMID:21466612
- Hnrnpr: ISO from CTD PMID:21466612
- Hoxb13: ISO PMID:19250546; ISO from CTD PMID:24239177 | disease progression, ISO PMID:17453342
- Hoxb9: ISO from CTD PMID:27182052
- Hoxd11: ISO from CTD PMID:15818620
- Hp: ISO from CTD PMID:16597321
- Hpse (heparanase): ISO from CTD PMID:16391819
- Hras: ISO from CTD PMID:12165863
- Hrg (histidine-rich glycoprotein): ISO from CTD PMID:19552798
- Hsp90aa1: ISO from CTD PMID:20562527
- Hspa1b: ISO from CTD PMID:15665820
- Hspa5: IEP PMID:20957756
- Ibsp: ISO from CTD PMID:24980816
- Icam5: ISO from CTD PMID:18507500
- Idh1: ISO from ClinVar PMID:18772396
- Ido1: ISO from CTD PMID:18925433
- Ifnb1: ISO from CTD PMID:18608205
- Ifng: ISO from CTD PMID:19446661
- Igbp1: ISO from CTD PMID:21339737
- Igf1: ISO from CTD PMID:17520698
- Igf1r: ISO from CTD PMID:21057462
- Igfbp5: ISO from CTD PMID:20354179
- Igfbp7: ISO from CTD PMID:12592389
- Il10: ISO from CTD PMID:29582634
- Il13: susceptibility, ISO PMID:18989750 | treatment, ISO PMID:17438063
- Il17a (interleukin 17A): treatment, IMP PMID:24674692
- Il1b (interleukin 1 beta): ISO from CTD PMID:16298037
- Il24: ISO from CTD PMID:16298037
- Il6: ISO from CTD PMID:16298037 | susceptibility, ISO PMID:11426023
- Insr: ISO PMID:17221153
- Itsn2: ISO from CTD PMID:18925433
- Jag1 (jagged 1): ISO from CTD PMID:21036696
- Jag2: ISO from CTD PMID:21036696
- Jmjd6: ISO from CTD PMID:30619488
- Jun: ISO from ClinVar; ISO from CTD PMID:16298037
- Jup: ISO PMID:7604000 | severity, ISO PMID:11276001
- Kat6a: severity, ISO PMID:25220592
- Kcnh1: ISO from CTD PMID:17520698
- Kdm4c: ISO PMID:23129632 | severity, ISO PMID:19784073
- Kdm5b: severity, ISO PMID:10336460
- Kdr: ISO from CTD PMID:20135347 | treatment, IMP PMID:14511401
- Kiss1: disease progression, ISO PMID:16320113 | severity, ISO PMID:17914099
- Kit: ISO PMID:14669790; ISO PMID:17848740; ISO from CTD PMID:20941507 | disease progression, ISO PMID:21388062 | severity, ISO PMID:17867595
- Klhdc10: ISO from CTD PMID:29915430
- Klhdc7a: ISO from CTD PMID:29915430
- Klk10: ISO from CTD PMID:16800735; ISO PMID:17585892; ISO PMID:19150938 | severity, ISO PMID:12087468
- Kmt2d: ISO from CTD PMID:26437033
- Kras: ISO from CTD; ISO PMID:3627975
- Krt14: ISO from CTD PMID:25330770
- Krt18: ISO from CTD PMID:20061804

Disease: Breast Neoplasms
Tumors or cancer of the human BREAST.
Identifier: DOID:9008939
Synonyms: breast neoplasm; breast tumor; breast tumors; human mammary neoplasm; human mammary neoplasms
Parent terms: is a breast disease; is a Neoplasms by Site
Child terms with annotated genes: breast benign neoplasm (2); breast cancer (7166); Male Breast Neoplasms (6); Animal Mammary Neoplasms (319); Inflammatory Breast Neoplasms (4); Triple Negative Breast Neoplasms (25)
